# LINC02149

Organism: Homo sapiens
Source: Enrichr library lncHUB lncRNA Co-Expression
Set type: genes whose expression correlates most with the named gene across public RNA-seq samples
Resource: https://amp.pharm.mssm.edu/lnchub/

Genes (100):
ADAMTSL4 AGBL5 AIF1L ARL8A ARMH4 ATP6V1B1 ATPAF1 AXDND1 BIRC2 C20orf141 C20orf204 C2orf76 CABLES2 CAMTA1 CASP14 CCDC160 CCDC73 CCL20 CD300LD CDH12 CDKN2A CETN2 CLDN10 COX6B1 CRB2
CST3 CTXN1 CXXC5 DBX2 DEFB107B DNAJC19 DOK5 DOK7 EFCAB8 FAM181A FBXL7 FBXO21 FGF1 FMR1 FOXO6 FZD3 GATA5 GET3 GPAT2 GPR39 HOXC12 HOXD1 HOXD3 HOXD4 HOXD8
IFI6 IFT70A IRF2BPL KCNK15 LRP3 LSM3 LYPD1 MAMDC4 MAPK4 NLRP5 NPHS1 NPHS2 NPR1 NXNL2 OR7G3 OST4 P2RX2 PAIP1 PCDH19 PCDHB1 PNOC PRCP RHEB RNF224 SCT
SLC34A3 SLC39A6 SMARCD3 SMKR1 SNRNP27 SPANXN2 SPON1 ST6GALNAC5 STMP1 SUB1 SYNDIG1 THAP10 TMEM229A TMEM239 TMEM244 UBE2E1 VCF2 WEE2 WT1 YAP1 ZCRB1 ZFP92 ZNF467 ZNF503 ZSCAN1
